# CALCOCO1

Organism: Homo sapiens
Source: Harmonizome dataset Pathway Commons Protein-Protein Interactions
Set type: interacting protein
Association: protein-protein associations from low-throughput or high-throughput protein-protein interaction data
Measurement: association by data aggregation

calcium binding and coiled-coil domain 1.  (NCBI Entrez Gene Database, 57658)

Genes (47):
- EPS15L1 (epidermal growth factor receptor pathway substrate 15 like 1)
- BEGAIN (brain enriched guanylate kinase associated)
- H3C2 (H3 clustered histone 2)
- PCBD1 (pterin-4 alpha-carbinolamine dehydratase 1)
- PCM1 (pericentriolar material 1)
- KRT15 (keratin 15)
- APP (amyloid beta precursor protein)
- FOSL1 (FOS like 1, AP-1 transcription factor subunit)
- NDC80 (NDC80 kinetochore complex component)
- EP300 (EP300 lysine acetyltransferase)
- HMMR (hyaluronan mediated motility receptor)
- CREBBP (CREB binding lysine acetyltransferase)
- KNL1 (kinetochore scaffold 1)
- KLHL27 (kelch like family member 27)
- IQGAP3 (IQ motif containing GTPase activating protein 3)
- MAPK1 (mitogen-activated protein kinase 1)
- CTNNBL1 (catenin beta like 1)
- SPC25 (SPC25 component of NDC80 kinetochore complex)
- KIFC1 (kinesin family member C1)
- MIS12 (MIS12 kinetochore complex component)
- RCN1 (reticulocalbin 1)
- CYTH3 (cytohesin 3)
- ODF2L (outer dense fiber of sperm tails 2 like)
- NPR1 (natriuretic peptide receptor 1)
- TBC1D17 (TBC1 domain family member 17)
- PIBF1 (progesterone immunomodulatory binding factor 1)
- SGF29 (SAGA complex associated factor 29)
- PMF1 (polyamine modulated factor 1)
- NSL1 (NSL1 component of MIS12 kinetochore complex)
- BUB1B (BUB1 mitotic checkpoint serine/threonine kinase B)
- SNAP29 (synaptosome associated protein 29)
- BUB1 (BUB1 mitotic checkpoint serine/threonine kinase)
- UBC (ubiquitin C)
- H4C6 (H4 clustered histone 6)
- NUF2 (NUF2 component of NDC80 kinetochore complex)
- CRYBA2 (crystallin beta A2)
- SPC24 (SPC24 component of NDC80 kinetochore complex)
- GRIK2 (glutamate ionotropic receptor kainate type subunit 2)
- NEDD4 (NEDD4 E3 ubiquitin protein ligase)
- SNAPIN (SNAP associated protein)
- PHKA2 (phosphorylase kinase regulatory subunit alpha 2)
- SH3GL3 (SH3 domain containing GRB2 like 3, endophilin A3)
- BICD2 (BICD cargo adaptor 2)
- ZWINT (ZW10 interacting kinetochore protein)
- HNRNPU (heterogeneous nuclear ribonucleoprotein U)
- APTX (aprataxin)
- DSN1 (DSN1 component of MIS12 kinetochore complex)

Link: http://www.ncbi.nlm.nih.gov/gene/57658
